Transcription factor: ZNF766 (zinc finger protein 766)
Species: Homo sapiens
Database: ChEA3 tissue library, all tissues
Content: genes co-expressed with the factor in samples of this tissue

Co-expressed genes (300):
GCFC2, SEC63, BLMH, KLHL2, RPA2, RP11-492I2.1, SH3RF1, MARCHF6, TTBK2, ZNF608, RP11-52B19.1, FOXRED2, OSGEPL1, TBC1D24, PBRM1, HMGB1P26, CPSF2, SLC35E3, ZNF793, ZNF506, ORC1, ZBTB34, CCDC150, ZNF850, ZBTB8B,
AL513523.1, AL513523.2, AC013267.1, QRICH2, ZBTB8A, RPS6KA5, RP13-130D24.1, ZNF556, FAM221A, C15orf40, RPL17P43, TSLIG3C, C4orf36, RP5-1000K24.2, EBPL, CMB9-22P13.1, CHST12, PSPN, HERC2P8, HERC2P5, GEMIN6, WDR93, RP11-331G2.6, PEX26, AP4S1,
AC021876.4, CA5A, C6orf141, ZNF665, SAG, IZUMO2, CTD-2521M24.4, OPHN1, GSTT4, CCNB3P1, TSPAN10, FAM161A, ORC6, ZNF713, RP11-77K12.5, FAM181A, GATD1, ZNF445, MGC2752, RP11-2I17.1, NEUROD6, SMIM8, SCIMP, HSPD1P2, HCAR1,
ZNF70, NPFFR1, MPV17L, L2HGDH, ZBTB25, BCAS4, PCDHA9, ARMC10, C2orf81, DAND5, C2orf92, RP11-307A17.2, ZNF835, HINFP, SLC25A16, OR11A1, MCF2L2, ZNF283, RP4-682E18.1, SLC9A4, ZNF554, DAPK2, TCEANC2, CSPG4P12, LINC02210,
TCF23, TRUB2, ZNF726, METTL2B, RCBTB2, MORN3, PDE6A, TMEM213, RP1-34L19.1, ACBD7, USHBP1, ZNF26, DISP2, AC073065.3, KLHL26, PKD1P6, C5AR2, ZNF383, OLA1P2, BNIP3P37, AP1M1, EXOSC8, GTF2IRD2, OR7E94P, AGO3,
ELOBP2, PCDHA4, TMEM192, AL354828.2, CCT6B, CATSPERG, RPS3AP33, ZNF891, XPNPEP3, RP11-566K19.12, ZNF431, USP8, TCAF1P1, FAAP24, WTIP, RP11-484L7.2, WDPCP, GABPB2, GOSR1, ZNF788P, ZKSCAN3, SEC61A2, MPLKIP, KIAA1210, TRIM73,
RP11-586D19.1, FUT2, NUGGC, ORC4, OR7D2, FBXO27, OPRD1, P2RX5-TAX1BP3, ZNF8, PSMA2P1, KCTD19, ZNF785, SPC25, PTGES3L, NMNAT1, GPALPP1, CFAP97D1, IHO1, MMAB, AC129778.2, RP11-153I24.5, AC156455.2, CIMIP5, ZNF583, PAFAH1B2,
PDE12, ZNF791, GSDMA, TLCD2, PSMD10P2, KLF2P4, KPNA5, PKD1L2, EFCAB11, MED15P9, C17orf75, CMC2, NIFKP4, MTND4P30, SERF1A, C1orf174, GLB1L3, SLC19A3, NEK5, ITGA6, CDKL5, RP11-339B9.1, KCNG4, OLA1P3, SH2D3A,
YAE1, CRX, AS3MT, SRGAP3, RP11-357G3.2, HAP1, OPA3, TRIM72, PLEKHD1, RP11-648O15.1, RASGRP3, PGBD4, TAF8, ABCC9, AAMDC, PCDHB13, ASPHD2, SCLY, NEDD4L, CDHR4, CRPPA, GRAMD4P3, ADAMTSL3, BCL11B, HELB,
PLA2G4C, HNRNPA1P54, LETMD1, CFAP92, KLHL33, DZANK1, RPAIN, BRCA2, ZNF486, ZNF674, FBXL20, LRRC57, ZNF273, ZNF738, C9orf85, C2CD3, CENPK, TSSC2, ZNF347, ZNF814, CTC-412M14.5, AC012454.4, MANSC1, ZNF527, DNAJC3,
ATP6AP1L, RAD50, IRGQ, RP11-270M14.1, RPL9P32, FBXO48, PDE4C, RUFY2, CNKSR3, DYDC1, ADGRD2, THAP12P9, TMEM212, ZNF716, CNR2, ZNF843, AC016712.1, FTLP10, RP11-382A20.3, RP11-286N22.8, TAF1L, ZNF320, ZDHHC24, AC009967.3, METTL21A,
C12orf43, ZNF442, AL138479.3, BNIP3P28, CATSPER2, RPL5P17, CYP3A43, RP11-324H7.1, MAP1B, RDH13, RAD51D, LHFPL5, IGHVII-30-43, FRG1JP, YWHAQP5, SPIRE2, DDX50P1, TBC1D8B, ZNF543, CHAF1B, TBXA2R, LY6G5B, LRIG2, SSU72, TOGARAM2
